Disease: Epilepsy, Frontal Lobe
Species: Homo sapiens
Database: DisGeNET, all sources
UMLS: C0085541
Class: Disease or Syndrome

Score 0.3 or more (4):
- CHRNA4 (cholinergic receptor nicotinic alpha 4 subunit)
- CHRNB2 (cholinergic receptor nicotinic beta 2 subunit)
- KCNT1 (potassium sodium-activated channel subfamily T member 1)
- SLC4A10 (solute carrier family 4 member 10)

Score below 0.1, mostly text-mined (6):
- CHRNA2 (cholinergic receptor nicotinic alpha 2 subunit)
- CRH (corticotropin releasing hormone)
- NOS1 (nitric oxide synthase 1)
- NOS2 (nitric oxide synthase 2)
- DEPDC5 (DEP domain containing 5, GATOR1 subcomplex subunit)
- TPSG1 (tryptase gamma 1)
